microRNA set: negative regulation of guanyl-nucleotide exchange factor activity (GO:1905098)
Species: Mus musculus
Database: miEAA, GO Annotations indirect mature

microRNAs (31):
- mmu-miR-1187
- mmu-miR-1199-5p
- mmu-miR-148a-3p
- mmu-miR-1839-5p
- mmu-miR-196a-5p
- mmu-miR-196b-5p
- mmu-miR-297a-5p
- mmu-miR-297b-5p
- mmu-miR-297c-5p
- mmu-miR-329-3p
- mmu-miR-331-5p
- mmu-miR-340-5p
- mmu-miR-344d-3p
- mmu-miR-344e-3p
- mmu-miR-34b-5p
- mmu-miR-362-3p
- mmu-miR-363-5p
- mmu-miR-410-3p
- mmu-miR-466a-5p
- mmu-miR-466e-5p
- mmu-miR-466f-3p
- mmu-miR-466i-3p
- mmu-miR-466m-3p
- mmu-miR-466o-3p
- mmu-miR-466p-5p
- mmu-miR-467f
- mmu-miR-539-5p
- mmu-miR-669f-3p
- mmu-miR-706
- mmu-miR-709
- mmu-miR-9-5p
